Set: mir10b
Species: Homo sapiens
Database: Harmonizome dataset GeneRIF Biological Term Annotations
Description: microRNA 10b. microRNAs (miRNAs) are short (20-24 nt) non-coding RNAs that are involved in post-transcriptional regulation of gene expression in multicellular organisms by affecting both the stability and translation of mRNAs. miRNAs are transcribed by RNA polymerase II as part of capped and polyadenylated primary transcripts (pri-miRNAs) that can be either protein-coding or non-coding. The primary transcript is cleaved by the Drosha ribonuclease III enzyme to produce an approximately 70-nt stem-loop precursor miRNA (pre-miRNA), which is further cleaved by the cytoplasmic Dicer ribonuclease to generate the mature miRNA and antisense miRNA star (miRNA*) products. The mature miRNA is incorporated into a RNA-induced silencing complex (RISC), which recognizes target mRNAs through imperfect base pairing with the miRNA and most commonly results in translational inhibition or destabilization of the target mRNA. The RefSeq represents the predicted microRNA stem-loop. [provided by RefSeq, Sep 2009] (NCBI Entrez Gene Database, 406903)
Set type: biological term
Association: gene-biological term associations from literature-supported statements describing functions of genes
Measurement: association by literature curation

Genes (19):
AGO2, CADM1, CDH1, HOXD10, HTATIP2, IL6, KLF4, MAPRE1, MICB, MIR10B, MIR196B, MIR19A, MIR373, MMP14, PLAUR, RHOC, SDC1, SELENON, TBX5
